Organism: Homo sapiens
Source: miEAA, miRTarBase mature

microRNAs (84):
hsa-miR-338-5p, hsa-miR-6769b-3p, hsa-miR-5688, hsa-miR-670-3p, hsa-miR-574-5p, hsa-miR-4646-5p, hsa-miR-1277-5p, hsa-miR-6777-3p, hsa-miR-4789-5p, hsa-miR-5691, hsa-miR-362-3p, hsa-miR-603, hsa-miR-6741-3p, hsa-miR-6873-3p, hsa-miR-5588-3p, hsa-miR-4723-3p, hsa-miR-6833-3p, hsa-miR-489-3p, hsa-miR-6845-3p, hsa-miR-877-3p, hsa-miR-3183, hsa-miR-567, hsa-miR-5007-3p, hsa-miR-1277-3p, hsa-miR-4652-3p,
hsa-miR-4314, hsa-miR-4287, hsa-miR-7110-3p, hsa-miR-593-3p, hsa-miR-4676-3p, hsa-miR-4469, hsa-miR-619-5p, hsa-miR-4789-3p, hsa-miR-452-5p, hsa-miR-3924, hsa-miR-329-3p, hsa-miR-642a-5p, hsa-miR-3120-5p, hsa-miR-7113-3p, hsa-miR-6895-3p, hsa-miR-7111-3p, hsa-miR-6749-3p, hsa-miR-4301, hsa-miR-495-3p, hsa-miR-8485, hsa-miR-130b-5p, hsa-miR-6728-5p, hsa-miR-3941, hsa-miR-6892-3p, hsa-miR-4713-3p,
hsa-miR-335-5p, hsa-miR-769-3p, hsa-miR-4685-3p, hsa-miR-450b-3p, hsa-miR-3675-3p, hsa-miR-204-3p, hsa-miR-6513-5p, hsa-miR-4753-3p, hsa-miR-6867-3p, hsa-miR-297, hsa-miR-6817-3p, hsa-miR-6818-3p, hsa-miR-6805-3p, hsa-miR-4743-3p, hsa-miR-3192-5p, hsa-miR-532-3p, hsa-miR-6780a-3p, hsa-miR-190a-3p, hsa-miR-6867-5p, hsa-miR-2276-5p, hsa-miR-5089-5p, hsa-miR-330-5p, hsa-miR-4444, hsa-miR-892c-3p, hsa-miR-6506-5p,
hsa-miR-326, hsa-miR-223-5p, hsa-miR-6881-3p, hsa-miR-1238-3p, hsa-miR-6888-3p, hsa-miR-5011-5p, hsa-miR-4279, hsa-miR-638, hsa-miR-3156-3p

microRNA set: CALHM5
